SI (Homo sapiens): relations recorded in curated interaction databases

SI interacts with ADRB2 (IntAct/BioGRID) [PMID 28298427]; DHRS2 (IntAct/BioGRID) [PMID 30021884]; PRKACA (HPRD) [PMID 8521865].